# transitional cell carcinoma

Organism: Caenorhabditis elegans
Source: Alliance of Genome Resources disease annotations
Evidence codes: IEA electronic annotation

A carcinoma that derives from transitional epithelial cells.

Associated genes (57):
- apr-1 (Adenomatous polyposis coli protein;Adenomatous polyposis coli protein-related protein 1): implicated via orthology, IEA based on APC (Hsa)
- bet-1 (Bromodomain-containing protein bet-1): marker via orthology, IEA based on BRD4 (Hsa)
- bir-1 (Chromosomal passenger complex protein bir-1): marker via orthology, IEA based on BIRC5 (Hsa)
- bir-2 (Baculoviral IAP repeat-containing protein bir-2): marker via orthology, IEA based on BIRC5 (Hsa)
- cah-5 (Putative carbonic anhydrase 5): marker via orthology, IEA based on CA9 (Hsa)
- cav-1 (Caveolin;Caveolin-1): marker via orthology, IEA based on CAV1 (Hsa)
- cav-2 (Caveolin-2): marker via orthology, IEA based on CAV1 (Hsa)
- cdk-1 (Cyclin-dependent kinase 1): marker via orthology, IEA based on CDK1 (Hsa)
- cdk-4 (Cyclin-dependent kinase 4 homolog): marker via orthology, IEA based on CDK4 (Hsa)
- cec-1 (Chromo domain-containing protein cec-1): marker via orthology, IEA based on CBX7 (Hsa)
- ced-3 (Cell death protein 3 subunit p17): marker via orthology, IEA based on CASP3 (Hsa)
- ced-9 (Apoptosis regulator ced-9): implicated via orthology, IEA based on BCL2 (Hsa), BCL2L1 (Hsa)
- cki-1 (Cyclin-dependent kinase inhibitor 1): marker via orthology, IEA based on CDKN1B (Hsa)
- cki-2 (Cyclin-dependent kinase inhibitor domain-containing protein): marker via orthology, IEA based on CDKN1B (Hsa)
- cpr-1 (Gut-specific cysteine proteinase): marker via orthology, IEA based on CTSB (Hsa)
- cpr-2 (Peptidase C1A papain C-terminal domain-containing protein): marker via orthology, IEA based on CTSB (Hsa)
- cpr-3 (Cathepsin B-like cysteine proteinase 3): marker via orthology, IEA based on CTSB (Hsa)
- cpr-4 (Cathepsin B-like cysteine proteinase 4): marker via orthology, IEA based on CTSB (Hsa)
- cpr-5 (Cathepsin B-like cysteine proteinase 5): marker via orthology, IEA based on CTSB (Hsa)
- cpr-6 (Cathepsin B-like cysteine proteinase 6): marker via orthology, IEA based on CTSB (Hsa)
- cpr-8 (Peptidase C1A papain C-terminal domain-containing protein): marker via orthology, IEA based on CTSB (Hsa)
- cpr-9 (Peptidase C1A papain C-terminal domain-containing protein): marker via orthology, IEA based on CTSB (Hsa)
- cri-2 (Putative metalloproteinase inhibitor tag-225): marker via orthology, IEA based on TIMP1 (Hsa), TIMP2 (Hsa)
- cyd-1 (G1/S-specific cyclin-D): implicated via orthology, IEA based on CCND2 (Hsa), Ccnd2 (Rno) | marker via orthology, IEA based on CCND1 (Hsa), Ccnd1 (Rno)
- egl-15 (Myoblast growth factor receptor egl-15;receptor protein-tyrosine kinase): implicated via orthology, IEA based on FGFR3 (Hsa) | marker via orthology, IEA based on FGFR2 (Hsa)
- F32H5.1 (Peptidase C1A papain C-terminal domain-containing protein): marker via orthology, IEA based on CTSB (Hsa)
- ftt-2 (14-3-3 domain-containing protein;14-3-3-like protein 2): implicated via orthology, IEA based on SFN (Hsa)
- gst-10 (Glutathione S-transferase P 10;glutathione transferase): implicated via orthology, IEA based on GSTM1 (Hsa) | marker via orthology, IEA based on GSTM1 (Hsa)
- gst-23 (Glutathione S-transferase): implicated via orthology, IEA based on GSTM1 (Hsa) | marker via orthology, IEA based on GSTM1 (Hsa)
- hmp-1 (Alpha-catenin-like protein hmp-1;Vinculin): marker via orthology, IEA based on CTNNA1 (Hsa)
- hmp-2 (Armadillo/beta-catenin-like repeat protein;Beta-catenin-like protein hmp-2): marker via orthology, IEA based on CTNNB1 (Hsa)
- let-23 (Receptor tyrosine-protein kinase let-23;receptor protein-tyrosine kinase): marker via orthology, IEA based on ERBB2 (Hsa); IEA based on EGFR (Hsa), ERBB2 (Hsa), ERBB3 (Hsa), ERBB4 (Hsa)
- let-60 (Ras protein let-60): implicated via orthology, IEA based on HRAS (Hsa) | marker via orthology, IEA based on KRAS (Hsa), NRAS (Hsa)
- let-756 (Protein let-756): marker via orthology, IEA based on FGF2 (Hsa); IEA based on FGF1 (Hsa)
- msh-2 (DNA mismatch repair proteins mutS family domain-containing protein): implicated via orthology, IEA based on MSH2 (Hsa)
- mthf-1 (putative methylenetetrahydrofolate reductase (NADPH)): implicated via orthology, IEA based on MTHFR (Hsa)
- npr-9 (Galanin-like G-protein coupled receptor npr-9): marker via orthology, IEA based on KISS1R (Hsa)
- pak-1 (Serine/threonine-protein kinase pak-1): marker via orthology, IEA based on PAK1 (Hsa)
- par-5 (14-3-3 domain-containing protein;14-3-3-like protein 1): implicated via orthology, IEA based on SFN (Hsa)
- phb-1 (Mitochondrial prohibitin complex protein 1): marker via orthology, IEA based on PHB1 (Hsa)
- rad-50 (DNA repair protein rad-50;Zinc-hook domain-containing protein): implicated via orthology, IEA based on RAD50 (Hsa)
- rsf-1 (Ras association domain-containing protein 1 homolog): implicated via orthology, IEA based on RASSF1 (Hsa)
- skpt-1 (F-box domain-containing protein): marker via orthology, IEA based on SKP2 (Hsa)
- sma-4 (Dwarfin sma-4;MH2 domain-containing protein): marker via orthology, IEA based on SMAD4 (Hsa)
- sox-2 (HMG box domain-containing protein;Transcription factor sox-2): marker via orthology, IEA based on SOX2 (Hsa)
- T15B7.1 (Fibrinogen C-terminal domain-containing protein): marker via orthology, IEA based on ANGPT1 (Hsa), ANGPT2 (Hsa)
- timp-1 (NTR domain-containing protein): marker via orthology, IEA based on TIMP2 (Hsa)
- trt-1 (Telomerase reverse transcriptase): marker via orthology, IEA based on TERT (Hsa)
- tsp-5 (Tetraspanin): marker via orthology, IEA based on CD82 (Hsa)
- tsp-6 (Tetraspanin): marker via orthology, IEA based on CD9 (Hsa)
- tsp-8 (Tetraspanin): marker via orthology, IEA based on CD82 (Hsa)
- ver-1 (Protein ver-1): marker via orthology, IEA based on KDR (Hsa)
- ver-3 (Tyrosine-protein kinase receptor ver-3): marker via orthology, IEA based on KDR (Hsa)
- ver-4 (Tyrosine-protein kinase receptor ver-4): marker via orthology, IEA based on KDR (Hsa)
- W07B8.4 (Peptidase C1A papain C-terminal domain-containing protein): marker via orthology, IEA based on CTSB (Hsa)
- zmp-1 (Matrix metalloproteinase-A): marker via orthology, IEA based on MMP15 (Hsa)
- zmp-5 (Peptidase metallopeptidase domain-containing protein): marker via orthology, IEA based on MMP14 (Hsa), MMP15 (Hsa), MMP2 (Hsa)

Further genes annotated to more specific terms (6):
- cah-3 (Putative carbonic anhydrase 3)
- cah-6 (Carbonic anhydrase)
- F42C5.9 (PH domain-containing protein)
- jmjd-3.2 (JmjC domain-containing protein)
- sftb-1 (Splicing factor 3B subunit 1 domain-containing protein)
- utx-1 (JmjC domain-containing protein)

Identifier: DOID:2671
Synonyms: TCC; transitional carcinoma; transitional cell carcinomas; transitional cell tumor; urothelial carcinoma; urothelial cell carcinoma
Parent terms: is a carcinoma; is a Urologic Neoplasms
Child terms with annotated genes: bladder urothelial carcinoma (8)
